Gene set: G2/M transition of mitotic cell cycle
Species: Homo sapiens
Database: Harmonizome dataset GO Biological Process Annotations 2023
Description: The mitotic cell cycle transition by which a cell in G2 commits to M phase. The process begins when the kinase activity of M cyclin/CDK complex reaches a threshold high enough for the cell cycle to proceed. This is accomplished by activating a positive feedback loop that results in the accumulation of unphosphorylated and active M cyclin/CDK complex. (Gene Ontology, GO_0000086)
Link: http://amigo.geneontology.org/amigo/term/GO_0000086
Set type: biological process
Association: gene-biological process associations from curated gene annotations
Measurement: association by literature curation

Genes (39):
- NES (nestin)
- UBE2A (ubiquitin conjugating enzyme E2 A)
- BRSK1 (BR serine/threonine kinase 1)
- KDM8 (lysine demethylase 8 (putative))
- FBXL15 (F-box and leucine rich repeat protein 15)
- PKMYT1 (protein kinase, membrane associated tyrosine/threonine 1)
- CDK1 (cyclin dependent kinase 1)
- CDK14 (cyclin dependent kinase 14)
- ENSA (endosulfine alpha)
- FOXM1 (forkhead box M1)
- PPME1 (protein phosphatase methylesterase 1)
- BRSK2 (BR serine/threonine kinase 2)
- CHEK2 (checkpoint kinase 2)
- AURKA (aurora kinase A)
- ARPP19 (cAMP regulated phosphoprotein 19)
- BACH1 (BTB domain and CNC homolog 1)
- WEE1 (WEE1 G2 checkpoint kinase)
- CCNA2 (cyclin A2)
- TAF2 (TATA-box binding protein associated factor 2)
- PLK1 (polo like kinase 1)
- USH1C (USH1 protein network component harmonin)
- PLCB1 (phospholipase C beta 1)
- MASTL (microtubule associated serine/threonine kinase like)
- CDC25C (cell division cycle 25C)
- CDC25B (cell division cycle 25B)
- CDK2 (cyclin dependent kinase 2)
- ABCB1 (ATP binding cassette subfamily B member 1)
- KHDRBS1 (KH RNA binding domain containing, signal transduction associated 1)
- CCNY (cyclin Y)
- LATS1 (large tumor suppressor kinase 1)
- CDC25A (cell division cycle 25A)
- LCMT1 (leucine carboxyl methyltransferase 1)
- PLK3 (polo like kinase 3)
- DNM2 (dynamin 2)
- CCNB1 (cyclin B1)
- TPD52L1 (TPD52 like 1)
- MELK (maternal embryonic leucine zipper kinase)
- CCDC57 (coiled-coil domain containing 57)
- FBXL7 (F-box and leucine rich repeat protein 7)
